Organism: Homo sapiens
Source: Enrichr library Orphanet Augmented 2021
Set type: genes associated with a disease
Resource: http://www.orphadata.org/

Genes (101):
- ABTB1 (ankyrin repeat and BTB domain containing 1)
- ACAA1 (acetyl-CoA acyltransferase 1)
- AP5Z1 (adaptor related protein complex 5 subunit zeta 1)
- ARFRP1 (ARF related protein 1)
- ARSA (arylsulfatase A)
- ATP6AP1 (ATPase H+ transporting accessory protein 1)
- ATP6V0D1 (ATPase H+ transporting V0 subunit d1)
- BRI3 (brain protein I3)
- CALCOCO1 (calcium binding and coiled-coil domain 1)
- CARD19 (caspase recruitment domain family member 19)
- CCDC159 (coiled-coil domain containing 159)
- CD14 (CD14 molecule)
- CFAP410 (cilia and flagella associated protein 410)
- CLCN7 (Cl-/H+ antiporter 7)
- CLN3 (CLN3 lysosomal/endosomal transmembrane protein, battenin)
- CPQ (carboxypeptidase Q)
- CSAD (cysteine sulfinic acid decarboxylase)
- CST3 (cystatin C)
- CTSA (cathepsin A)
- CTSB (cathepsin B)
- CTSD (cathepsin D)
- CYB561A3 (cytochrome b561 family member A3)
- CYBC1 (cytochrome b-245 chaperone 1)
- CYP27A1 (cytochrome P450 family 27 subfamily A member 1)
- DBNL (drebrin like)
- DPP7 (dipeptidyl peptidase 7)
- FAM3A (FAM3 metabolism regulating signaling molecule A)
- FCGRT (Fc gamma receptor and transporter)
- GABARAP (GABA type A receptor-associated protein)
- GALNS (galactosamine (N-acetyl)-6-sulfatase)
- GNPTG (N-acetylglucosamine-1-phosphate transferase subunit gamma)
- GSTK1 (glutathione S-transferase kappa 1)
- HAGH (hydroxyacylglutathione hydrolase)
- HEXA (hexosaminidase subunit alpha)
- HPS1 (HPS1 biogenesis of lysosomal organelles complex 3 subunit 1)
- IDUA (alpha-L-iduronidase)
- IFI6 (interferon alpha inducible protein 6)
- IL10RB (interleukin 10 receptor subunit beta)
- INPP5K (inositol polyphosphate-5-phosphatase K)
- LRPAP1 (LDL receptor related protein associated protein 1)
- MAN2B2 (mannosidase alpha class 2B member 2)
- MARCHF2 (membrane associated ring-CH-type finger 2)
- MCOLN1 (mucolipin TRP cation channel 1)
- MGAT1 (alpha-1,3-mannosyl-glycoprotein 2-beta-N-acetylglucosaminyltransferase)
- MPPE1 (metallophosphoesterase 1)
- MVP (major vault protein)
- NAGK (N-acetylglucosamine kinase)
- NAGPA (N-acetylglucosamine-1-phosphodiester alpha-N-acetylglucosaminidase)
- NAPA (NSF attachment protein alpha)
- NINJ1 (ninjurin 1)
- NR1H2 (nuclear receptor subfamily 1 group H member 2)
- NUDT22 (nudix hydrolase 22)
- P2RX4 (purinergic receptor P2X 4)
- PARP10 (poly(ADP-ribose) polymerase family member 10)
- PBXIP1 (PBX homeobox interacting protein 1)
- PHYKPL (5-phosphohydroxy-L-lysine phospho-lyase)
- PIK3IP1 (phosphoinositide-3-kinase interacting protein 1)
- POLD4 (DNA polymerase delta 4, accessory subunit)
- PSAP (prosaposin)
- RAB24 (RAB24, member RAS oncogene family)
- RAB4B (RAB4B, member RAS oncogene family)
- REX1BD (required for excision 1-B domain containing)
- RNASEK (ribonuclease K)
- RNH1 (ribonuclease/angiogenin inhibitor 1)
- RNPEPL1 (arginyl aminopeptidase like 1)
- SHFL (shiftless antiviral inhibitor of ribosomal frameshifting)
- SIDT2 (SID1 transmembrane family member 2)
- SIRT2 (sirtuin 2)
- SLC27A1 (solute carrier family 27 member 1)
- SLC49A3 (solute carrier family 49 member 3)
- SLC66A2 (solute carrier family 66 member 2)
- SLC67A1 (solute carrier family 67 member 1)
- SLC8B1 (solute carrier family 8 member B1)
- SMPD1 (sphingomyelin phosphodiesterase 1)
- SPSB3 (splA/ryanodine receptor domain and SOCS box containing 3)
- STX4 (syntaxin 4)
- SUN2 (Sad1 and UNC84 domain containing 2)
- TANGO2 (transport and golgi organization 2 homolog)
- TAPBP (TAP binding protein)
- TAPBPL (TAP binding protein like)
- TBC1D17 (TBC1 domain family member 17)
- TCF25 (TCF25 ribosome quality control complex subunit)
- TCIRG1 (T cell immune regulator 1, ATPase H+ transporting V0 subunit a3)
- TMEM134 (transmembrane protein 134)
- TMEM175 (transmembrane protein 175)
- TMEM219 (transmembrane protein 219)
- TMUB2 (transmembrane and ubiquitin like domain containing 2)
- TNFRSF14 (TNF receptor superfamily member 14)
- TNFSF12 (TNF superfamily member 12)
- TOLLIP (toll interacting protein)
- TOM1 (target of myb1 membrane trafficking protein)
- TPP1 (tripeptidyl peptidase 1)
- TYMP (thymidine phosphorylase)
- TYROBP (transmembrane immune signaling adaptor TYROBP)
- VAMP5 (vesicle associated membrane protein 5)
- VPS28 (VPS28 subunit of ESCRT-I)
- WDR13 (WD repeat domain 13)
- WDR45 (WD repeat domain 45)
- YJU2B (YJU2 splicing factor homolog B)
- YPEL3 (yippee like 3)
- ZFAND2B (zinc finger AN1-type containing 2B)

Gene set: Mucolipidosis type III gamma ORPHA:423470
